Organism: Candida albicans SC5314
Source: Gene Ontology annotations
Aspect: molecular function
Evidence codes: IEA electronic annotation

Genes annotated directly (2):
- KGD1 (alpha-ketoglutarate dehydrogenase): enables, IEA
- PDA1 (pyruvate dehydrogenase (acetyl-transferring) subunit E1 alpha): enables, IEA

Further genes annotated to more specific terms (1):
PDB1

GO term: oxidoreductase activity, acting on the aldehyde or oxo group of donors, disulfide as acceptor
Catalysis of an oxidation-reduction (redox) reaction in which an aldehyde or ketone (oxo) group acts as a hydrogen or electron donor and reduces a disulfide.
Identifier: GO:0016624
Synonyms: oxidoreductase activity, acting on the aldehyde or oxo group of donors, disulphide as acceptor
Parent terms: is a oxidoreductase activity, acting on the aldehyde or oxo group of donors
Child terms with annotated genes: oxoglutarate dehydrogenase (succinyl-transferring) activity (1); pyruvate dehydrogenase (acetyl-transferring) activity (2)
